# pigment cell development

Organism: Bos taurus
Source: Gene Ontology annotations
Aspect: biological process
Evidence codes: IEA electronic annotation

The process whose specific outcome is the progression of a pigment cell over time, from its formation to the mature structure. Cell development does not include the steps involved in committing a cell to a pigment cell fate.

Genes annotated directly (1):
- ADAMTS20 (ADAM metallopeptidase with thrombospondin type 1 motif 20): involved in, IEA

Identifier: GO:0070285
Parent terms: is a cell development; part of pigment cell differentiation
